# chr5 139699877 139702963

Organism: Rattus norvegicus
Source: miEAA, miRBase Cluster precursor

microRNAs (2):
- rno-mir-30e
- rno-mir-30c-1
